Gene list: PMC10350077-media-8.xlsx-PPM1D Tr LPS Enriched Up KEGG -Gene Symbol
Species: Homo sapiens
Database: Enrichr library Rummagene signatures
Study: PMC10350077
Set type: gene sets mined from supplementary tables of open-access papers
Resource: https://rummagene.com/

Labelled up (636):
C5AR1 CD300A MACF1 HSPBP1 C2CD2L PRPF6 HMGCS1 FKBP15 CCR7 PARN HSP90AB3P TBC1D10B RPS6KA3 CDK2 MTDH HNRNPCL4 RHBDF2 LEO1 C2CD5 KIF1B EIF4ENIF1 CD2AP TBC1D22A PTPRC CCNYL3
GAB2 PDAP1 ARHGEF11 NEMF CCR1 PARP12 STK3 STMN1 TTC7A GBF1 CEP135 CX3CR1 BIRC6 NUCKS1 RUNX3 SLC43A2 NMT1 RETREG3 SEC31A EIF4G2 SPEN SLC4A2 SH3KBP1 SIGLEC5 SAMD4B
DOCK8 LILRA1 TOR1AIP1 EPN1 DBNL IRF2BPL SSH1 FMNL2 EEF1D SON MARCKS RPRD2 EPB41L2 DNTTIP2 PAG1 PDLIM2 MYOF FASN RPS6KA4 TRIM36 PEA15 PTPN12 RAD23B ATG9A LAT2
PDPK1 DOCK2 RAPH1 VCPIP1 LARP1 SPECC1 SIN3A NEK9 PIGR SRSF6 RAB12 RRP1B PDPK2P SASH3 SLC12A6 SMARCC2 MCF2L USO1 INTS10 RBBP6 MINDY1 NDRG1 ZC3H4 BNIP2 PRKACA
EPB41L3 BIN1 LILRB2 VIRMA RBMX2 MAP4 NCOR1 ABCC1 ITGB2 GIT2 NACA PI4KA ARHGEF7 CAMK1D YTHDC2 GTF2F1 STAT1 VIM SP110 MCM3 NUMA1 CTPS1 ATP2B1 CLN3 F11R
ARHGEF2 ATG16L1 TPMT STK4 SAMHD1 PAXX HCAR3 LMNA LAMTOR1 ELL NUFIP2 PRAM1 TARBP2 G3BP1 MKI67 VASP DNAJC17 CARMIL1 GLYR1 NFAM1 RIC8A PKM PLEK BICD2 NCBP1
ATXN2L LILRB1 MAPK1 CANX PHF2 SH3BP1 NHERF1 GPRIN3 CLINT1 LBR PREX1 UBE2J1 MVD HDGFL2 RGS12 LEMD3 PSEN1 PPAN-P2RY11 ITSN1 FMNL1 CCDC25 ZFP36 BAIAP2 CAAP1 PLEKHA2
GAK GFPT1 DIDO1 DDX24 RBM6 S100A9 ITGA5 RNF139 SH3BP5L UBA2 ACAP2 ABI3 GSK3A TERF2 ABCF1 CAD VPS4B SRC NUCLEOLIN TBC1D4 EML4 PSD4 FYTTD1 PPAN ZC3HAV1
SRSF5 LTB4R SPRED2 RETREG2 SRSF3 MYO1F DOCK4 PILRB SNX17 CLCN7 MBP HSP90AB1 SORT1 TLE3 NCF2 LILRA2 HNRNPUL2 WASHC2C SLC20A2 SMC4 KHSRP GPS1 SUN2 ATL2 RAPGEF2
PPP1R2 WDR44 CENPA FGD5 ANKHD1 TJP1 CEP43 SORBS3 SRGAP2 PRKAR1A KCTD12 RPS3 CCDC6 PLXNC1 PCBP1 OSBP TACC1 ASPSCR1 SCFD1 SIRPA HUWE1 NAP1L4 LRRK2 CHCHD3 TBC1D8
SIPA1L1 SIGLEC14 PDS5A SRRM2 JPT1 FOSL2 PALLD LRCH1 SNN CIAPIN1 TAOK1 PANK2 SRSF2 SCRIB CAMSAP1 IGF2R OPTN TAOK3 RNF213 CHMP2B U2AF2 GIT1 HNRNPCL2 RBM7 USP8
TRAF1 LILRA4 OTUD4 BCCIP CTR9 ARL6IP4 MSN PALM2AKAP2 LIG1 NCK2 ZBTB7A KLC4 EDC4 STK11IP SERF2 PTPN6 NELFA SCAF1 ZZEF1 ACIN1 MYH9 XRN2 FNBP1 OSBPL3 SERPINA1
RRAD XPO4 ERCC5 MIDEAS BAD VAMP3 USP7 NUP50 BIN2 CBX3 OSTM1 CARD9 SCAF8 RGS19 ARMCX3 PCK2 FNBP4 MYO9B HDGF PCIF1 SLTM BASP1 CCNYL1 TRIM28 DPYSL2
UCHL3 UBR5 RCSD1 HFE FOXN3 EIF4G3 STX11 GPR84 KRI1 GGA1 PDS5B RFFL ZNF148 PML SPN RABGEF1 ZYX ROCK1 PHACTR4 RGS10 LIMK1 SIPA1L3 PRP4K MFAP1 LSP1
TMPO INTS1 SPAG9 TMEM163 TOP2A FERMT3 SPACDR PRKAA1 HVCN1 GAPDH LASP1 LRRFIP1 TLN1 RGS14 IPO5 SMARCC1 MORC2 EIF3B SSB PUS1 ATG4B NAV1 ZFYVE19 MECP2 WDR43
SPG21 CCDC43 MARCKSL1 BCKDK DOCK5 ARHGAP22 TPR EIF3CL WDR3 SRRM1 SUPT5H LCP2 NIPBL THUMPD1 RFTN1 SLA SNTB1 NDRG2 HIVEP1 SNX29P2 SIGLEC10 CAPG RIPK3 APOBR RREB1
LYSMD2 ADD3 RIN1 SPP1 FYB1 ARHGEF1 CASC3 ATP6V0A2 CCM2 HCK TBC1D10A NONO RMDN3 SLC9A1 PALD1 PGM3 MAP2K4 SNX29 RB1 RTF1 CERT1 SKIC2 CEBPZ WNK1 CCAR2
CARD11 ZDHHC18 UFD1 RASA3 LILRA6 PEX1 APBB1IP CAMK1 FLII CBX5 RNF31 HNRNPCL1 ARHGEF6 EPS8 SIGLEC16 TGOLN2 HELZ2 PTPRJ NDRG3 LILRB5 RPS6KA1 BABAM1 HSD17B4 EPHA2 SRSF4
SLC16A1 NRBP1 MB21D2 EVL HERC1 ISG20 RANBP2 NUCB1 UBR4 RAB11FIP5 IL16 PRKRA SQSTM1 RSRC2 PDCD5 SMARCA4 SEC16A SCAF11 CCNYL2 INPP5D PPP1R12A TRA2A PIKFYVE FIP1L1 MAP4K4
RRAGC HNRNPU MCM2 WARS1 GAB4 PGM2L1 ARID1A SP100 PRRC2A USP10 ANAPC4 RTN4 OXR1 LCP1 BUD13 MIOS TMX1 IL1A WDFY4 CLASP1 HCAR2 DDX42 PKN2 ATF7IP LILRA3
EBAG9 NUP188 HNRNPC WIPF1 FAM53B BSG FNBP1L HIVEP3 COPA FCER1G NME1 STRIP1 HERC2 ILF3 SNAP23 SIDT2 NASP WDFY3 EP300 RALY SEC22B CRK ACLY GNAS SMARCA2
CSF1R SH3PXD2A PBRM1 MAVS PLCB2 ZMYND8 PAK2 TMEM230 WASHC2A PARP9 RIPOR1 AMPD2 SNIP1 TAGLN2 GPR35 SIGLEC11 MYBBP1A DCAF5 BRAF NEDD4L NIBAN2 CREBBP TRAPPC12 DOCK7 EIF3C
BRD3 EIF4G1 PACS1 DDX55 NSFL1C TRAFD1 NBEAL2 ANKRD17 SAMSN1 DTNA YTHDC1 PLEC PPP1R2P1 ARHGAP35 EFHD2 SLC23A2 TFEB YY1 ANKHD1-EIF4EBP3 KDM3B AHNAK UBA1 PRKAB1 CD2BP2 RBM33
STAT5A SLC35H1 GMIP SNRNP200 IKZF1 NCOR2 HCLS1 RAPGEF1 WAC RALGAPA1 LST1 YBX1 SMAP2 PRKCD CD44 NCAPG DYNC1LI1 DOCK10 PIK3AP1 RCC2 MAP3K7 PRKAR2A CTNND1 ZRANB2 PPP1R2B
TMC8 HSF1 SFSWAP ABCC4 NBAS ARHGAP4 EHBP1L1 GTF2F2 TOMM70 RAF1 LMO7 ARHGAP31 MICAL1 GPAT3 SELPLG TPI1 RRBP1 ARGLU1 CCDC86 REPS1 ZMYM3 MRE11 ZC3H13 MYCBP2 ZNF276
AAK1 ANKS1A PDHA1 HSPB1 THRAP3 STX7 ITPR1 OSBPL11 ARID3A DENND3 GATAD2B
